# postsynaptic specialization of symmetric synapse

Organism: Homo sapiens
Source: SynGO expert annotations, shown on human orthologs

Genes annotated directly (3):
- IGSF9B (immunoglobulin superfamily member 9B): (Intact tissue, Cultured neurons, Antibody, Confocal, Western blot, Biochemical fractionation) PMID 23751499
- IQSEC3 (IQ motif and Sec7 domain ArfGEF 3): (Intact tissue, Antibody, Electron Microscopy, Confocal) PMID 21198641; (Intact tissue, Antibody, Electron Microscopy) PMID 21198641
- SEPTIN11 (septin 11): (Intact tissue, Cultured neurons, Antibody, Electron Microscopy, Confocal, Biochemical fractionation) PMID 19380581

Further genes annotated to more specific terms (1):
MKLN1

Identifier: GO:0099629
Parent terms: under postsynaptic specialization
Child terms with annotated genes: postsynaptic specialization membrane of symmetric synapse (1)
